L-phenylalanine catabolic process (GO:0006559)
Drosophila melanogaster, FlyEnrichr library GO Biological Process GeneRIF Predicted zscore

Set type: genes predicted for the term from their co-expression with genes already linked to it

Genes (26):
- Arp1 (Actin-related protein 1)
- Cdk5 (Cyclin-dependent kinase 5)
- Cpsf73 (Cleavage and polyadenylation specificity factor 73)
- mtm (myotubularin)
- Sec61alpha (Sec61 alpha subunit)
- GlyRS (Glycyl-tRNA synthetase)
- Shc (SHC-adaptor protein)
- Vps2 (Vacuolar protein sorting 2)
- p38b (p38b MAP kinase)
- Ipk2 (Inositol phosphate kinase 2)
- eIF2gamma (eukaryotic translation initiation factor 2 subunit gamma)
- sds22 (sds22)
- mrn (marionette)
- pelo (pelota)
- Elp3 (Elongator complex protein 3)
- Hem (HEM-protein)
- Ssu72 (Ssu72 CTD phosphatase)
- Mkk4 (MAP kinase kinase 4)
- Uvrag (UV-resistance associated gene)
- PolG2 (DNA polymerase gamma subunit 2)
- trsn (translin)
- Ns2 (Nucleostemin 2)
- Sec5 (Secretory 5)
- Mlc-c (Myosin light chain cytoplasmic)
- schlank (schlank)
- Arp10 (Actin-related protein 10)
